electron transport chain (GO:0022900)
Drosophila melanogaster, FlyEnrichr library GO Biological Process GeneRIF Predicted zscore

Set type: genes predicted for the term from their co-expression with genes already linked to it

Genes (49):
per Spn42Da Irk2 Cow CRMP Nrx-1 GNBP3 PKD Ace Oda Lip4 Syt4 Syn Hsp70Bc svp Ilp6 nec pug stmA gzl tau daw SLC22A nSyb Actbeta
Lapsyn dsb tsl PGRP-LA Sdc fon Nep1 DNaseII modSP Idgf4 Lsd-1 ltl Pdfr Pdxk PGRP-SD Mob2 Spn42Dd Gba1b wit Lpin Nep3 DnaJ-1 Sik2 List
